# aldehyde dehydrogenase [NAD(P)+] activity

Organism: Xenopus tropicalis
Source: Gene Ontology annotations
Aspect: molecular function
Evidence codes: IEA electronic annotation

Catalysis of the reaction: an aldehyde + NAD(P)+ + H2O = an acid + NAD(P)H + H+.

Genes annotated directly (1):
- aldh1a3 (aldehyde dehydrogenase 1 family member A3): enables, IEA

Further genes annotated to more specific terms (15):
- aldh1a1 (aldehyde dehydrogenase 1 family member A1)
- aldh3a2 (aldehyde dehydrogenase 3 family member A2)
- aldh4a1 (aldehyde dehydrogenase 4 family member A1)
- aldh8a1 (aldehyde dehydrogenase 8 family member A1)
- aldh9a1 (aldehyde dehydrogenase 9 family member A1)
- aldh3b4 (aldehyde dehydrogenase 3 family member B4)
- aldh16a1 (aldehyde dehydrogenase 16 family member A1)
- aldh2 (aldehyde dehydrogenase 2 family member)
- aldh3b1 (aldehyde dehydrogenase 3 family member B1)
- aldh1a2 (aldehyde dehydrogenase 1 family member A2)
- aldh1l1 (aldehyde dehydrogenase 1 family member L1)
- aldh1l2 (aldehyde dehydrogenase 1 family member L2)
- aldh1b1 (aldehyde dehydrogenase 1 family member B1)
- aldh5a1 (aldehyde dehydrogenase 5 family member A1)
- aldh7a1 (aldehyde dehydrogenase 7 family member A1)

Identifier: GO:0004030
Parent terms: is a oxidoreductase activity, acting on the aldehyde or oxo group of donors, NAD or NADP as acceptor
Child terms with annotated genes: aldehyde dehydrogenase (NAD+) activity (16); L-aminoadipate-semialdehyde dehydrogenase [NAD(P)+] activity (1)
